# PD232384

Organism: Homo sapiens
Source: Probes & Drugs

Targets (4):
- FFP: biochemical pActivity 4.55
- KMT2A (lysine methyltransferase 2A): biochemical pActivity 4.53
- MEN1 (menin 1): biochemical pActivity 4.53
- TGR: biochemical pActivity 5.25
